Molybdenum cofactor deficiency
Homo sapiens, Enrichr library Rare Diseases AutoRIF ARCHS4 Predictions

Set type: genes associated with a disease
Resource: https://amp.pharm.mssm.edu/geneshot/

Genes (200):
ARHGEF4, AK5, KIF5A, PNMA8B, CALM1, SNAP25, PHF24, PTPN5, ADCY1, RPH3A, STX1B, KCNA2, SNCB, GPRC5B, PSD, CAMKV, SV2A, HPCAL4, RP5-1187M17.10, SCN3B, CAMK2B, PNMA8A, PHYHIP, SV2B, MAPK8IP1,
APLP1, STMN3, SYN2, CHRM1, RTN3, SULT4A1, IQSEC3, PRRT2, CHD5, CELF3, CALN1, QDPR, PPP2R2C, NPTXR, ATP1A2, SLC6A17, TLCD3B, RAB6B, BRSK1, DLG4, CNTN1, TMEM130, PGBD5, NAPB, JPH4,
PAQR6, TMEM151B, GABBR1, FAM163B, NMNAT2, CA11, MTURN, CABP1, TMEM59L, KIF1A, GABRA1, BSN, CHN1, KCNC2, APBB1, FBXL16, MAP1A, B3GAT1, GALNT17, KCNJ9, ADAM22, CLSTN3, SYT11, ATCAY, SYNGR1,
TYRO3, SPTBN4, HCN2, KCNQ2, NEURL1, UNC5A, NDRG4, CADM3, PIANP, ATP6V0E2, PACSIN1, PPFIA3, FXYD6, ACSL6, SLC12A5, TPPP, RASGRF1, CPLX2, SH3GL2, SCN2B, SLC6A1, APBA1, PDZD4, DYNC1I1, DLGAP3,
PREPL, GRIN1, AGAP2, JPH3, SCG3, MAPK8IP2, ADGRB2, TMOD2, AP3B2, LGI3, SEPTIN3, NCDN, MAPT, CPNE6, SNAP91, FAM131B, ATP6V0A1, RAB3A, PEBP1, ATP2B2, TSPAN7, FBXO44, KIAA0513, IDS, SLC1A2,
SYT1, SYP, SEPTIN5, APBA2, CAMK2A, LYNX1, INSYN1, CLIP3, PNMA2, ADGRL1, FRRS1L, SVOP, ASPNAT, PLEKHB1, VAMP2, MAST1, REEP2, GABRD, NDRG2, SRCIN1, ATP2B3, RUNDC3A, SLC7A14, PCSK1N, KCNT1,
SYN1, SCD5, SERPINI1, DOCK3, RAPGEF4, DNM1, MAP3K10, SLC8A2, GRM4, KIF3C, DIRAS2, VSNL1, HPCA, SCAMP5, NYAP1, KCNJ4, ATP1A3, SCN2A, GNAO1, SLC22A17, NAP1L2, PPP2R2B, ARNT2, OLFM1, ADAM11,
GRIK5, RIMS3, CASKIN1, GABRG2, UNC13A, CPLX1, PRKAR1B, LMTK3, CDK5R2, CEND1, TUBB4A, BEX1, ATP1B2, DLGAP1, STXBP1, HCN1, DLG2, FAIM2, ENO2, TMEM179, DNAJC6, KCNC1, DOC2A, SLC17A7, RBFOX3
